Organism: Homo sapiens
Source: Rat Genome Database disease ontology annotations
Evidence codes: EXP inferred from experiment; HEP high-throughput expression pattern; IAGP association of genotype and phenotype; IEP expression pattern; ISO sequence orthology

Genes annotated directly (33):
- MAD1L1 (mitotic arrest deficient 1 like 1): EXP from CTD PMID:23666239
- DMD (dystrophin): IAGP from ClinVar PMID:23757202
- FYB1 (FYN binding protein 1): IAGP from ClinVar PMID:25741868
- IFT81 (intraflagellar transport 81): IAGP from ClinVar PMID:25741868
- RFWD3 (ring finger and WD repeat domain 3): EXP from CTD PMID:23666239
- MMP2 (matrix metallopeptidase 2): EXP from CTD PMID:22321834
- FGFR3 (fibroblast growth factor receptor 3): EXP from CTD; IAGP from OMIM; IAGP from ClinVar PMID:10; 7 more
- DAZL (deleted in azoospermia like): EXP from CTD PMID:23666240
- ALOX5 (arachidonate 5-lipoxygenase): EXP from CTD PMID:30258081
- LAMA1 (laminin subunit alpha 1): IAGP from ClinVar PMID:25741868
- SLC39A7 (solute carrier family 39 member 7): IAGP from ClinVar PMID:25741868
- STK11 (serine/threonine kinase 11): EXP from CTD; IAGP from ClinVar; IAGP from OMIM; 2 more
- BCL10 (BCL10 immune signaling adaptor): EXP from CTD; IAGP from ClinVar; IAGP from OMIM; 1 more
- EIF2S2 (eukaryotic translation initiation factor 2 subunit beta): ISO PMID:19168544
- KIT (KIT proto-oncogene, receptor tyrosine kinase): EXP from CTD; IAGP from ClinVar; IAGP from OMIM; 3 more
- VANGL1 (VANGL planar cell polarity protein 1): IAGP from ClinVar PMID:25741868
- TENM3 (teneurin transmembrane protein 3): IAGP from ClinVar PMID:25741868
- ALDH7A1 (aldehyde dehydrogenase 7 family member A1): IAGP from ClinVar PMID:25741868
- HPGDS (hematopoietic prostaglandin D synthase): EXP from CTD PMID:23666239
- BIRC5 (baculoviral IAP repeat containing 5): exacerbates, HEP PMID:31964418
- ITGB4 (integrin subunit beta 4): IAGP from ClinVar PMID:25741868
- ADA2 (adenosine deaminase 2): IAGP from ClinVar PMID:25741868
- NAIP (NLR family apoptosis inhibitory protein): exacerbates, HEP PMID:31964418
- MFN2 (mitofusin 2): IAGP from ClinVar PMID:25741868
- PITX1 (paired like homeodomain 1): EXP from CTD PMID:23666240
- USP9X (ubiquitin specific peptidase 9 X-linked): IAGP from ClinVar PMID:25741868
- CP (ceruloplasmin): IAGP from ClinVar PMID:25741868
- BIRC3 (baculoviral IAP repeat containing 3): exacerbates, HEP PMID:31964418
- PRDM14 (PR/SET domain 14): EXP from CTD PMID:23666240
- SALL4 (spalt like transcription factor 4): IEP PMID:19390421
- ALOX12B (arachidonate 12-lipoxygenase, 12R type): EXP from CTD PMID:30258081
- BIRC6 (baculoviral IAP repeat containing 6): IAGP from ClinVar | disease progression, HEP PMID:31964418
- BIRC2 (baculoviral IAP repeat containing 2): exacerbates, HEP PMID:31964418

Genes annotated directly: IAGP from ClinVar (160):
ABCC5 ACE ACSM6 AKT2 APBB2 ARID5B ARL5C ARPC1A ASAH2B ATG4B ATP11AUN ATP11C ATP2A1 AUTS2 B3GALT5 C12orf71 C1orf94 C1S C22orf42 CACYBP CAMSAP3 CCHCR1 CCT2 CD109 CDC123
CDRT15 CHAF1A CHD1 CIAO1 CUL2 DCUN1D1 DDB1 DDX47 DDX54 DDX6 DENND3 DGKZ DIS3L DNAJA1 DNM2 DPY19L2 DUS3L EIF4B EIF6 ELP5 ENGASE ERGIC2 ERO1B EXOSC10 FANCM
FCGR3A FCGRT FGD4 FGGY FN1 FUBP1 GABRR1 GCNT1 GNLY GRIP2 GSDMB GSTO1 HACL1 HAUS6 HEATR3 HGF HSP90AB1 ICOSLG IK IL17RB IL2RB IL37 IRAK1 ITGAE KDM3B
KDM5B KLHDC4 KLHL1 LONP1 LRCH4 MACF1 MARF1 MDC1 MED23 MERTK MIA2 MIF4GD MINDY3 MLKL MUC17 MYO3A MYOM3 NCAPD2 NEB NIPBL NPTXR NTNG1 NUP62CL OBSCN OSGIN2
OTOP1 OTUB1 PARP6 PDE2A PGAM5 PKMYT1 POLA1 POU5F1 PPP1R10 PRKD3 PRODH PTCD3 PTPN11 R3HCC1L RAD51AP1 RECQL4 RGS4 RNF19B RPS23 RPTOR SAT1 SCN7A SELENOI SLC16A9 SLC35B4
SLC35E1 SLC9A6 SMARCAD1 SNRPA1 SPAM1 SPATA31A3 STAU2 SYCP1 TBC1D15 TCF19 TDG TEAD2 TECTB THOC5 TOX4 TPGS2 TPTE2 TRDMT1 TRIP12 TRMU TROAP TUSC3 UBA3 USP34 VARS2
VHL VPS72 ZAR1L ZC3H7A ZNF384 ZNF432 ZNF587B ZPBP ZWILCH ZYG11A

Disease: Testicular Germ Cell Tumor
Identifier: DOID:9003654
Synonyms: germ cell tumor of testis; TGCT
Parent terms: is a Germ Cell and Embryonal Neoplasms; is a Testicular Neoplasms
